# a-HCV4 ()

Organism: Homo sapiens
Source: Harmonizome dataset NURSA Protein Complexes
Set type: protein complex
Association: protein-protein complex associations by identification of protein in complex recovered using IP-MS
Measurement: protein complex by immuno-precipitation followed by mass spectrometry

Genes (64):
- HNRNPK (heterogeneous nuclear ribonucleoprotein K)
- DDX10 (DEAD-box helicase 10)
- DDX46 (DEAD-box helicase 46)
- TUBB4B (tubulin beta 4B class IVb)
- KIF2C (kinesin family member 2C)
- AFG2A (AAA ATPase AFG2A)
- AFG2B (AAA ATPase AFG2B)
- HSP90AA1 (heat shock protein 90 alpha family class A member 1)
- RANBP2 (RAN binding protein 2)
- CINP (cyclin dependent kinase 2 interacting protein)
- LDHA (lactate dehydrogenase A)
- PRKDC (protein kinase, DNA-activated, catalytic subunit)
- MAD1L1 (mitotic arrest deficient 1 like 1)
- XRCC6 (X-ray repair cross complementing 6)
- RACGAP1 (Rac GTPase activating protein 1)
- HSPA6 (heat shock protein family A (Hsp70) member 6)
- RPRD2 (regulation of nuclear pre-mRNA domain containing 2)
- PHGDH (phosphoglycerate dehydrogenase)
- NUMA1 (nuclear mitotic apparatus protein 1)
- ACTL6A (actin like 6A)
- TARDBP (TAR DNA binding protein)
- GAPDH (glyceraldehyde-3-phosphate dehydrogenase)
- TOP2A (DNA topoisomerase II alpha)
- TKT (transketolase)
- TRIP13 (thyroid hormone receptor interactor 13)
- TPM4 (tropomyosin 4)
- RFC4 (replication factor C subunit 4)
- GPI (glucose-6-phosphate isomerase)
- DNM2 (dynamin 2)
- HADHA (hydroxyacyl-CoA dehydrogenase trifunctional multienzyme complex subunit alpha)
- NPM1 (nucleophosmin 1)
- XRCC5 (X-ray repair cross complementing 5)
- CCT2 (chaperonin containing TCP1 subunit 2)
- NUP155 (nucleoporin 155)
- PCBP2 (poly(rC) binding protein 2)
- TUBB2A (tubulin beta 2A class IIa)
- TP53BP1 (tumor protein p53 binding protein 1)
- TRIM28 (tripartite motif containing 28)
- ACTG1 (actin gamma 1)
- DMAP1 (DNA methyltransferase 1 associated protein 1)
- ENPP2 (ectonucleotide pyrophosphatase/phosphodiesterase 2)
- NDRG1 (N-myc downstream regulated 1)
- CCT4 (chaperonin containing TCP1 subunit 4)
- VIM (vimentin)
- TFAP4 (transcription factor AP-4)
- RBM39 (RNA binding motif protein 39)
- GTF2I (general transcription factor IIi)
- TRIM21 (tripartite motif containing 21)
- PCBP1 (poly(rC) binding protein 1)
- XPO4 (exportin 4)
- YWHAZ (tyrosine 3-monooxygenase/tryptophan 5-monooxygenase activation protein zeta)
- KIF23 (kinesin family member 23)
- EIF4A2 (eukaryotic translation initiation factor 4A2)
- C4B (complement C4B (Chido/Rodgers blood group))
- TBC1D15 (TBC1 domain family member 15)
- SUPT16H (SPT16 homolog, facilitates chromatin remodeling subunit)
- HSPA8 (heat shock protein family A (Hsp70) member 8)
- MSH6 (mutS homolog 6)
- CHD8 (chromodomain helicase DNA binding protein 8)
- LMO7 (LIM domain 7)
- RNH1 (ribonuclease/angiogenin inhibitor 1)
- FNBP4 (formin binding protein 4)
- RUVBL1 (RuvB like AAA ATPase 1)
- PCBP3 (poly(rC) binding protein 3)
